Pathway: Urea cycle
Species: Rattus norvegicus
Database: Reactome, Enrichment Map gene sets
Identifier: 10183817
Note: members projected from human orthologs

Genes (8):
Nags, Slc25a15, Otc, Slc25a2, Asl, Cps1, Arg1, Arg2
